# response to gonadotropin-releasing hormone (GO:0097210)

Organism: Mus musculus
Source: miEAA, GO Annotations indirect mature

microRNAs (9):
mmu-miR-7685-5p mmu-miR-466q mmu-miR-669c-3p mmu-miR-329-3p mmu-miR-6901-3p mmu-miR-466f-3p mmu-miR-467f mmu-miR-6940-3p mmu-miR-362-3p
